# methotrexate transmembrane transporter activity

Organism: Bos taurus
Source: Gene Ontology annotations
Aspect: molecular function
Evidence codes: IEA electronic annotation; ISS sequence or structural similarity

Enables the transfer of methotrexate, 4-amino-10-methylformic acid from one side of a membrane to the other. Methotrexate is a folic acid analogue and a potent competitive inhibitor of dihydrofolate reductase.

Genes annotated directly (2):
- SLC46A1 (solute carrier family 46 member 1): enables, ISS; IEA
- SLC19A1 (solute carrier family 19 member 1): enables, IEA

Identifier: GO:0015350
Parent terms: is a dicarboxylic acid transmembrane transporter activity; is a xenobiotic transmembrane transporter activity
